# pyruvate import into mitochondria

Organism: Aspergillus nidulans FGSC A4
Source: Gene Ontology annotations
Aspect: biological process
Evidence codes: IBA biological aspect of ancestor; IEA electronic annotation

The process in which pyruvate is transported from the cytosol into the mitochondrial matrix.

Genes annotated directly (2):
- ANIA_08762 (mitochondrial pyruvate carrier family protein): involved in, IBA; IEA
- ANIA_10568 (pyruvate transporter MPC1): involved in, IBA; IEA

Identifier: GO:0006850
Parent terms: is a import into the mitochondrion; is a pyruvate transmembrane transport
